Disease: portal vein thrombosis
Species: Danio rerio
Database: Alliance of Genome Resources disease annotations
Description: A hepatic vascular disease that is characterized by a blood clot that forms within the hepatic portal vein.
Identifier: DOID:11695
Parent terms: is a hepatic vascular disease; is a Venous Thrombosis
Evidence codes: IEA electronic annotation

Associated genes (5):
- f2 (coagulation factor II, thrombin): marker via orthology, IEA based on F2 (Hsa)
- igf1ra (insulin like growth factor 1a receptor): implicated via orthology, IEA based on IGF1R (Hsa)
- igf1rb (insulin like growth factor 1b receptor): implicated via orthology, IEA based on IGF1R (Hsa)
- mthfr (methylenetetrahydrofolate reductase (NAD(P)H)): implicated via orthology, IEA based on MTHFR (Hsa)
- serpine1 (serpin peptidase inhibitor, clade E (nexin, plasminogen activator inhibitor type 1), member 1): implicated via orthology, IEA based on SERPINE1 (Hsa)
